microRNA set: negative regulation of smooth muscle cell proliferation (GO:0048662)
Species: Rattus norvegicus
Database: miEAA, GO Annotations indirect mature

microRNAs (16):
- rno-let-7a-5p
- rno-let-7d-5p
- rno-let-7e-5p
- rno-miR-135a-5p
- rno-miR-146a-5p
- rno-miR-146b-5p
- rno-miR-181a-5p
- rno-miR-27a-5p
- rno-miR-29b-1-5p
- rno-miR-30a-5p
- rno-miR-30b-5p
- rno-miR-30c-5p
- rno-miR-34a-5p
- rno-miR-423-3p
- rno-miR-494-3p
- rno-miR-99a-5p
